Organism: Rattus norvegicus
Source: Gene Ontology annotations
Aspect: biological process
Evidence codes: IEA electronic annotation; ISO sequence orthology; ISS sequence or structural similarity

Genes annotated directly (4):
- Ilf3 (interleukin enhancer binding factor 3): involved in, ISS; ISO
- Qki (QKI, KH domain containing RNA binding): involved in, ISS; ISO
- Rbm20 (RNA binding motif protein 20): involved in, IEA; ISO
- Zc3h14 (zinc finger CCCH type containing 14): involved in, ISO

GO term: spliceosome-depend formation of circular RNA
Formation of circular RNAs (circRNAs) by back-splicing circularization of pre-mRNAs in a spliceosome-dependent process.
Identifier: GO:0160091
Parent terms: is a mRNA splicing, via spliceosome
